Organism: Mus musculus
Source: Enrichr library MGI Mammalian Phenotype 2017
Set type: genes associated with a phenotype

Genes (22):
Cd27, Cd38, Cd3e, Cd3g, Cdk6, Chi3l1, Coro1a, Dck, Dhx58, Foxp3, Lect2, Lig4, Mertk, Nfkbia, Notch1, Pknox1, Prkcq, Ptprc, Rorc, Slfn2, Stk4, Tnfrsf18

Gene set: MP:0006413 increased T cell apoptosis
